# PMC7456566 F3

Organism: Homo sapiens
Source: Enrichr library PFOCR Pathways 2023
Set type: genes read from a pathway figure of a published paper
Resource: https://pfocr.wikipathways.org/

Genes (14):
MAK FGFR4 MYCN CDKN2A CCND1 PDGFB MET PDGFA MTOR MDM2 ERBB2 PLK1 CDK4 IGF1R

Study: PMC7456566
